cellular protein localization (GO:0034613)
Caenorhabditis elegans, WormEnrichr library GO Biological Process 2018

Set type: genes annotated to a Gene Ontology biological process

Genes (96):
unc-89 lmtr-2 syx-7 tag-123 Y57G11C.22 mig-2 rab-33 tmed-1 atg-13 rab-6.1 rab-37 arf-5 rab-14 rsa-2 hcf-1 sel-9 Y71F9AR.2 unc-64 syx-3 ZK858.6 unc-61 C26C6.9 rab-21 Y59A8B.8 lrk-1
copa-1 rab-30 atg-18 rbg-3 hid-1 vps-16 C52B11.5 rab-1 snx-27 sep-1 rab-8 F54C8.7 rab-10 syd-1 Y54E10BR.2 aex-6 Y41C4A.11 rab-18 sec-31 sad-1 syx-16 syx-17 rab-11.1 syx-4 arf-6
zyg-1 npp-5 rab-7 rab-5 trpp-8 tmed-12 spd-5 rab-39 vps-35 unc-59 tbc-3 rab-28 rab-3 ric-3 apd-3 syx-2 snx-17 rsa-1 rab-35 syx-5 pph-5 arc-1 rab-19 casy-1 tbc-2
npp-18 sec-61.G tmed-13 vps-29 arf-1 rund-1 unc-68 eat-17 epg-6 Y41D4A.4 aph-1 snap-1 tmed-10 vps-26 tbck-1 warf-1 sar-1 C56E6.2 pigk-1 rab-6.2 rab-11.2
